Gene set: seborrheic dermatitis
Species: Homo sapiens
Database: Harmonizome dataset HPO Gene-Disease Associations
Description: A dermatitis that is an inflammatory skin condition resulting in flaky, white to yellowish scales on oily areas such as the scalp or inside the ear, which is caused due to a combination of an over production of skin oil and irritation from a yeast Malassezia furfur. The symptoms include itching, skin lesions and scales, redness, plaques and hair loss. (Human Disease Ontology, DOID_8741)
Link: http://compbio.charite.de/hpoweb/showterm?id=HP:0001051
Set type: phenotype
Association: gene-phenotype associations by mapping disease genes to disease phenotypes
Measurement: association by data aggregation

Genes (16):
BTD TMC6 MCCC2 C5 TBX1 SLCO2A1 UFD1 PIGA ZNF750 COMT RBM8A TMC8 HIRA ARVCF HPGD GP1BB
